Organism: Escherichia coli K-12
Source: Gene Ontology annotations
Aspect: biological process
Further genes annotated only to more specific terms: 423
Evidence codes: IBA biological aspect of ancestor; IDA direct assay; IEA electronic annotation; IEP expression pattern; IMP mutant phenotype

Genes annotated directly (4):
- rpoH (RNA polymerase sigma factor RpoH): acts upstream of or within, IDA PMID:7038687 | involved in, IEA
- prmC (protein-(glutamine-N(5)) methyltransferase): involved in, IMP PMID:11805295
- hha (hemolysin expression-modulating protein Hha): acts upstream of or within, IMP PMID:2855523
- bssR (regulator of biofilm formation): acts upstream of or within, IEP PMID:16597943

Genes annotated directly: involved in, IEA (8):
dksA rpoS rssB rpoD abrB fliA rsd flk

Genes annotated directly: involved in, IBA (10):
cspI, rnc, cspG, cspE, cspC, cspF, cspB, cspH, cspA, cspD

GO term: regulation of gene expression
Any process that modulates the frequency, rate or extent of gene expression. Gene expression is the process in which a gene's coding sequence is converted into a mature gene product (protein or RNA).
Identifier: GO:0010468
Parent terms: is a regulation of macromolecule biosynthetic process
Regulates: regulates gene expression
Child terms with annotated genes: regulation of DNA-templated transcription (381); post-transcriptional regulation of gene expression (59); positive regulation of gene expression (31); negative regulation of gene expression (55); signal transduction involved in regulation of gene expression (3); epigenetic regulation of gene expression (2); regulation of RNA splicing (1); regulation of mRNA catabolic process (9)
